Organism: Homo sapiens
Source: miEAA, GO Annotations indirect mature

microRNAs (93):
- hsa-miR-106a-3p
- hsa-miR-122-3p
- hsa-miR-122-5p
- hsa-miR-124-3p
- hsa-miR-1281
- hsa-miR-129-5p
- hsa-miR-1304-3p
- hsa-miR-1307-3p
- hsa-miR-130a-3p
- hsa-miR-130b-3p
- hsa-miR-134-5p
- hsa-miR-144-5p
- hsa-miR-148b-3p
- hsa-miR-153-5p
- hsa-miR-15a-5p
- hsa-miR-15b-5p
- hsa-miR-16-5p
- hsa-miR-1827
- hsa-miR-1915-3p
- hsa-miR-192-5p
- hsa-miR-193b-5p
- hsa-miR-195-5p
- hsa-miR-199a-3p
- hsa-miR-199b-3p
- hsa-miR-19b-3p
- hsa-miR-215-5p
- hsa-miR-219b-3p
- hsa-miR-2276-3p
- hsa-miR-26b-5p
- hsa-miR-301a-3p
- hsa-miR-301b-3p
- hsa-miR-302f
- hsa-miR-30a-5p
- hsa-miR-30b-5p
- hsa-miR-30c-5p
- hsa-miR-30d-5p
- hsa-miR-30e-5p
- hsa-miR-31-5p
- hsa-miR-3129-5p
- hsa-miR-3135b
- hsa-miR-3170
- hsa-miR-32-3p
- hsa-miR-3652
- hsa-miR-3666
- hsa-miR-3672
- hsa-miR-3689d
- hsa-miR-375-3p
- hsa-miR-3925-5p
- hsa-miR-411-5p
- hsa-miR-4266
- hsa-miR-4279
- hsa-miR-4284
- hsa-miR-4295
- hsa-miR-4430
- hsa-miR-4485-5p
- hsa-miR-4524a-3p
- hsa-miR-454-3p
- hsa-miR-4638-5p
- hsa-miR-4695-5p
- hsa-miR-4712-3p
- hsa-miR-4722-5p
- hsa-miR-4726-3p
- hsa-miR-4768-3p
- hsa-miR-4779
- hsa-miR-4797-5p
- hsa-miR-488-5p
- hsa-miR-5007-5p
- hsa-miR-504-3p
- hsa-miR-545-5p
- hsa-miR-582-3p
- hsa-miR-582-5p
- hsa-miR-589-5p
- hsa-miR-6134
- hsa-miR-6741-3p
- hsa-miR-6764-5p
- hsa-miR-6778-3p
- hsa-miR-6780a-3p
- hsa-miR-6808-5p
- hsa-miR-6812-3p
- hsa-miR-6832-5p
- hsa-miR-6840-3p
- hsa-miR-6851-5p
- hsa-miR-6855-5p
- hsa-miR-6864-3p
- hsa-miR-6880-5p
- hsa-miR-6890-3p
- hsa-miR-6890-5p
- hsa-miR-6893-5p
- hsa-miR-7847-3p
- hsa-miR-8055
- hsa-miR-940
- hsa-miR-95-5p
- hsa-miR-98-5p

microRNA set: melanosome localization (GO:0032400)
